# box C/D methylation guide snoRNP complex

Organism: Bos taurus
Source: Gene Ontology annotations
Aspect: cellular component
Evidence codes: IBA biological aspect of ancestor; IEA electronic annotation; ISS sequence or structural similarity

A ribonucleoprotein complex containing a box C/D type RNA that is capable of ribose-2'-O-methylation of target RNAs. Box C/D type RNAs are widespread in eukaryotes and in Archaea, suggesting that an RNA-based guide mechanism for directing specific RNA 2'-O-ribose methylations was present in the common ancestor of Archaea and Eukarya.

Genes annotated directly (5):
- FBL (fibrillarin): part of, IBA
- NOP56 (NOP56 ribonucleoprotein): part of, IEA; IBA; ISS
- NOP58 (NOP58 ribonucleoprotein): part of, IEA
- RRP9 (ribosomal RNA processing 9, U3 small nucleolar RNA binding protein): part of, IEA
- SNU13 (small nuclear ribonucleoprotein 13): part of, IBA; IEA

Identifier: GO:0031428
Synonyms: box C/D snoRNP ribose 2'-O methylase complex
Parent terms: is a box C/D RNP complex
